Organism: Homo sapiens
Source: Harmonizome dataset GO Biological Process Annotations 2025
Set type: biological process
Association: gene-biological process associations from curated gene annotations
Measurement: association by literature curation

Genes (18):
- ACVRL1 (activin A receptor like type 1)
- BMP1 (bone morphogenetic protein 1)
- BMP2 (bone morphogenetic protein 2)
- BMP4 (bone morphogenetic protein 4)
- BMPR1B (bone morphogenetic protein receptor type 1B)
- BMPR2 (bone morphogenetic protein receptor type 2)
- GDF5 (growth differentiation factor 5)
- GDF6 (growth differentiation factor 6)
- HOXA11 (homeobox A11)
- LOXL2 (lysyl oxidase like 2)
- MDK (midkine)
- PKDCC (protein kinase domain containing, cytoplasmic)
- SCX (scleraxis bHLH transcription factor)
- SOX5 (SRY-box transcription factor 5)
- SOX6 (SRY-box transcription factor 6)
- SOX9 (SRY-box transcription factor 9)
- TAPT1 (transmembrane anterior posterior transformation 1)
- ZBTB16 (zinc finger and BTB domain containing 16)

Set: positive regulation of cartilage development
Any process that increases the rate, frequency, or extent of cartilage development, the process whose specific outcome is the progression of the cartilage over time, from its formation to the mature structure. Cartilage is a connective tissue dominated by extracellular matrix containing collagen type II and large amounts of proteoglycan, particularly chondroitin sulfate. (Gene Ontology, GO_0061036)
Link: http://amigo.geneontology.org/amigo/term/GO:0061036
